Disease: cornea plana
Species: Rattus norvegicus
Database: Alliance of Genome Resources disease annotations
Description: A corneal disease that is characterized by a flat cornea where the radius of curvature is less than 43 D.
Identifier: DOID:0060287
Synonyms: flat cornea
Parent terms: is a corneal disease
Evidence codes: IEA electronic annotation

Associated genes (1):
- Kera (keratocan): implicated via orthology, IEA based on KERA (Hsa), Kera (Mmu)
